GO term: attachment of mitotic spindle microtubules to kinetochore
Species: Xenopus laevis
Database: Gene Ontology annotations
Description: The cellular process in which spindle microtubules become physically associated with the proteins making up the kinetochore complex in mitosis.
Identifier: GO:0051315
Synonyms: attachment of spindle microtubules to kinetochore involved in mitosis; attachment of spindle microtubules to kinetochore involved in mitotic sister chromatid segregation; attachment of spindle microtubules to mitotic chromosome
Parent terms: is a attachment of spindle microtubules to kinetochore; is a mitotic cell cycle process; part of mitotic metaphase chromosome alignment
Aspect: biological process
Evidence codes: IEA electronic annotation; ISS sequence or structural similarity

Genes annotated directly (3):
- champ1.S (chromosome alignment maintaining phosphoprotein 1 S homeolog): acts upstream of or within, IEA
- ndc80.L (NDC80 kinetochore complex component L homeolog): acts upstream of or within, IEA
- ndc80.S (NDC80 kinetochore complex component S homeolog): acts upstream of or within, IEA; ISS

Genes annotated directly: acts upstream of or within, ISS (4):
- kif2c.S (kinesin family member 2C S homeolog)
- seh1l.S (SEH1 like nucleoporin S homeolog)
- seh1l.L (SEH1 like nucleoporin L homeolog)
- ska3.L (spindle and kinetochore associated complex subunit 3 L homeolog)
